Compounds and their targets, DrugCentral
Organism: Neisseria gonorrhoeae

enoxacin: DNA gyrase (gyrB|gyrA; inhibitor; mechanism of action; enzyme)
enoxacin: Topoisomerase IV (parC|topB; inhibitor; mechanism of action; enzyme)
trimethoprim: Dihydrofolate reductase (folA; pIC50 6.35; enzyme)
